fin development (GO:0033333)
Danio rerio, FishEnrichr library GO Biological Process 2018

Set type: genes annotated to a Gene Ontology biological process

Genes (51):
cul4a prdm1a grip2a evx1 rspo2 aldh7a1 shox pi4k2b bbs1 tbx5b pdlim7 osr1 col1a1a chsy1 furina pax1b sox9a itga3b frem1a rpz fras1 fgf24 kctd10 tcf7 lef1
trim33 dlx5a dlx6a foxc1a frem2a extl3 bbs7 mmp9 aldh1a2 apc col2a1b ap1g1 hmcn1 lama5 dll4 plod1a osr2 cyp26c1 bmp1a shha rarab sufu edar fgf16 tbx5a
rnf2
